Organism: Homo sapiens
Source: Enrichr library Rummagene signatures
Set type: gene sets mined from supplementary tables of open-access papers
Resource: https://rummagene.com/

Labelled down (47):
- AMIGO2 (adhesion molecule with Ig like domain 2)
- AOC3 (amine oxidase copper containing 3)
- CRYGS (crystallin gamma S)
- CXCL16 (C-X-C motif chemokine ligand 16)
- CYP1B1 (cytochrome P450 family 1 subfamily B member 1)
- DHX58 (DExH-box helicase 58)
- EFNB1 (ephrin B1)
- FHL2 (four and a half LIM domains 2)
- FMO1 (flavin containing dimethylaniline monoxygenase 1)
- FMOD (fibromodulin)
- GBP1 (guanylate binding protein 1)
- GBP2 (guanylate binding protein 2)
- GBP3 (guanylate binding protein 3)
- GIPC2 (GIPC PDZ domain containing family member 2)
- GPC3 (glypican 3)
- HOXC6 (homeobox C6)
- IFI35 (interferon induced protein 35)
- IFIT3 (interferon induced protein with tetratricopeptide repeats 3)
- IGF1 (insulin like growth factor 1)
- IRF7 (interferon regulatory factor 7)
- KANK4 (KN motif and ankyrin repeat domains 4)
- LGALS3BP (galectin 3 binding protein)
- LGALS9 (galectin 9)
- LGALS9B (galectin 9B)
- LGALS9C (galectin 9C)
- LHX8 (LIM homeobox 8)
- LMOD1 (leiomodin 1)
- LPL (lipoprotein lipase)
- MAB21L2 (mab-21 like 2)
- MATN4 (matrilin 4)
- MEGF10 (multiple EGF like domains 10)
- MEST (mesoderm specific transcript)
- MYLK (myosin light chain kinase)
- NPEPL1 (aminopeptidase like 1)
- PARP14 (poly(ADP-ribose) polymerase family member 14)
- PDE1A (phosphodiesterase 1A)
- PLPP1 (phospholipid phosphatase 1)
- PRELP (proline and arginine rich end leucine rich repeat protein)
- PSMB9 (proteasome 20S subunit beta 9)
- RIGI (RNA sensor RIG-I)
- RSAD2 (radical S-adenosyl methionine domain containing 2)
- SCARA5 (scavenger receptor class A member 5)
- SFRP1 (secreted frizzled related protein 1)
- SH3TC2 (SH3 domain and tetratricopeptide repeats 2)
- TLE2 (TLE family member 2, transcriptional corepressor)
- UBE2L6 (ubiquitin conjugating enzyme E2 L6)
- VEGFD (vascular endothelial growth factor D)

Set: PMC3074206-NIHMS251599-supplement-2.xls-down-regulated-Unnamed 7
Study: PMC3074206
